microRNA set: regulation of dendritic cell differentiation (GO:2001198)
Species: Homo sapiens
Database: miEAA, GO Annotations indirect mature

microRNAs (70):
hsa-miR-10b-3p hsa-miR-1252-3p hsa-miR-1301-3p hsa-miR-1306-5p hsa-miR-138-1-3p hsa-miR-146a-3p hsa-miR-1587 hsa-miR-190a-3p hsa-miR-199a-3p hsa-miR-199b-3p hsa-miR-222-5p hsa-miR-29a-5p hsa-miR-301a-5p hsa-miR-301b-5p hsa-miR-30a-3p hsa-miR-30d-3p hsa-miR-30e-3p hsa-miR-3129-5p hsa-miR-3191-5p hsa-miR-329-3p hsa-miR-335-3p hsa-miR-362-3p hsa-miR-3620-5p hsa-miR-3662 hsa-miR-3685
hsa-miR-377-3p hsa-miR-384 hsa-miR-3920 hsa-miR-3921 hsa-miR-3941 hsa-miR-4492 hsa-miR-4498 hsa-miR-4653-5p hsa-miR-4656 hsa-miR-4660 hsa-miR-4675 hsa-miR-4741 hsa-miR-4789-3p hsa-miR-4789-5p hsa-miR-495-5p hsa-miR-5001-5p hsa-miR-5011-5p hsa-miR-5047 hsa-miR-541-3p hsa-miR-548ao-5p hsa-miR-548ax hsa-miR-5571-3p hsa-miR-5584-5p hsa-miR-5702 hsa-miR-593-3p
hsa-miR-603 hsa-miR-615-3p hsa-miR-626 hsa-miR-654-5p hsa-miR-6750-5p hsa-miR-6756-5p hsa-miR-6766-5p hsa-miR-6818-3p hsa-miR-6822-5p hsa-miR-6829-5p hsa-miR-6845-3p hsa-miR-6876-3p hsa-miR-6895-3p hsa-miR-7156-3p hsa-miR-762 hsa-miR-7975 hsa-miR-8485 hsa-miR-936 hsa-miR-937-5p hsa-miR-9500
